Gene set: PMC7553275-ppat.1008851.s008.xlsx-UP aafA Genes overlap-Unique To Jejunum
Species: Homo sapiens
Database: Enrichr library Rummagene signatures
Study: PMC7553275
Set type: gene sets mined from supplementary tables of open-access papers
Resource: https://rummagene.com/

Labelled up (344):
ABI1 ADAM10 ADIPOR2 AHR AK3 ALKBH7 ANKRD33B ANP32E AOAH APBA3 APOC1 ARHGAP42 ARID4B ARIH1 ARL16 ARMCX3 ARPP19 ASGR1 ATF7 AURKC BACH1 BAG1 BAG4 BCL2L12 BLOC1S6
BMF BNIP3 BTG3 CA5B CACUL1 CBFA2T3 CCDC174 CCDC85A CCPG1 CD2AP CDC37L1 CDC42EP3 CDC42SE2 CDK17 CELF1 CFLAR CHCHD5 CHIC2 CILP2 CNFN CNOT6 CPXM1 CSF3 CTSC CTSS
CTTNBP2NL CXCL10 CYLD DAPP1 DCAF12 DCTN3 DCTN6 DDX19B DEDD2 DEGS1 DEK DERL1 DIAPH2 DNAJB1 DNTTIP1 DRAP1 DUSP2 DYRK2 E2F7 ECI1 EGR3 EID3 EIF1 EIF1AD EPS8
EXOC4 EXOSC4 FAM167A FAM174A FAM220A FAM220BP FAM222B FBXO33 FBXO46 FEM1C FHL3 FMOD FNDC3B FRMD3 GABARAPL1 GABARAPL3 GAREM1 GCNT3 GIPC2 GJB2 GLCE GMEB1 GMPR GNAI3 GOLGA5
GON4L GPATCH2 GPX1 GRAMD2B HINT3 HIPK1 HIPK3 HIVEP1 HIVEP2 HSF2 HYCC2 ID4 IDO1 IFI27 IFI27L1 IFI27L2 IGFBP6 IL34 IMMP2L ING1 INSR IRS2 ISG20L2 ISM2 IST1
ISY1 ISY1-RAB43 ITGA5 ITGB6 ITGB8 JCAD KAT6A KCMF1 KHDRBS1 KIAA1191 KIF3C KMT2A KPNA4 LAD1 LAMP3 LAMTOR4 LARP6 LENG1 LIN7C LIPG LMO7 LPCAT2 LRG1 LRRFIP2 LSM8
LY6D MAPK1IP1L MAST4 MBD5 MBNL2 MDM4 MED13 MED14 MED28 MED30 MED4 MGMT MMP10 MOB1B MRGBP MRPL52 MSI2 MSX1 N4BP3 NIPSNAP2 NOD2 NOL4L NOP53 NR1D2 NRAS
NRBF2 NREP NUP58 NUP98 OPTN OSBP OSBPL10 PABIR1 PAFAH1B2 PDZD8 PELO PGLYRP2 PHF19 PHGDH PITPNB PLAAT3 PLEKHF1 PLPP3 PLSCR1 PNMA2 POLR2M POR POU2F1 POU2F2 POU6F1
PPM1B PQBP1 PRKD3 PRPS2 PRRG4 PRRX2 PRSS1 PRSS2 PRSS3 PRSS3P2 PSAT1 PTP4A3 PTS PTTG1IP QKI QTRT1 RAB22A RAB2B RAB32 RAB8B RAC3 RAI14 RBM15 RBM22 RBMS1
RBMX2 RBPJ RCHY1 RDH11 RETREG1 RFC2 RILPL2 RNF111 RNF114 RNF144B RNF186 RPS6KB1 RRAGD RRM2B RUNX1 S100A3 SAA1 SAA2 SCAF4 SDE2 SENP2 SENP5 SERINC3 SF1 SF3B5
SGMS2 SGPP1 SH2D1B SH3BGRL SHF SHOC2 SIN3A SLAIN2 SLC38A3 SLC39A11 SLC43A3 SLC5A5 SLC6A18 SLX9 SMAD3 SMAD4 SMIM1 SMN1 SMN2 SMOC1 SNIP1 SNRPN SNTB1 SNURF SOCS1
SOCS3 SOCS4 SPAG16 SPHK1 SPOPL SQSTM1 SRP19 STRN3 STXBP1 SUCO SYS1 TAT TBC1D22B TCEA1 TECR THUMPD2 TJP1 TMEM11 TMEM141 TMEM167B TMEM191B TMEM191C TMEM263 TMEM92 TNFRSF1B
TOR1AIP2 TOX2 TOX3 TPST1 TRAPPC6A TRIM31 TRIM54 TRIQK TSKU TSPAN15 TSPYL1 TSPYL6 TUBB2B TWSG1 UBASH3A UBE2D3 UBE2R2 UBE3A UBL3 UBTD2 UBXN6 VEZF1 VEZT VHL VIM
VMP1 WAC WAPL WFDC3 WIPF2 WNT10A WNT7A YARS1 YIPF4 YIPF6 YTHDF1 YTHDF3 YY1AP1 ZNF207 ZNF267 ZNF639 ZNF706 ZNFX1 ZNRF1
